Disease: autosomal recessive nonsyndromic deafness 24
Species: Rattus norvegicus
Database: Rat Genome Database disease ontology annotations
Description: An autosomal recessive nonsyndromic deafness that is characterized by prelingual onset with severe to profound, stable hearing loss and has material basis in mutation in the RDX gene on chromosome 11q22.
Identifier: DOID:0110482
Synonyms: autosomal recessive deafness 24; AUTOSOMAL RECESSIVE NONSYNDROMIC HEARING LOSS 24; DFNB24; RDX-RELATED CONDITION
Parent terms: is a autosomal recessive nonsyndromic deafness
Evidence codes: ISO sequence orthology

Genes annotated directly (1):
- Rdx (radixin): ISO from CTD; ISO from OMIM; ISO from ClinVar PMID:12068294
